# Lysine degradation

Organism: Caenorhabditis elegans
Source: WormEnrichr library KEGG 2019
Set type: genes taking part in a curated pathway

Genes (39):
- aass-1 (Saccharopine dehydrogenase)
- alh-1 (Aldehyde dehydrogenase domain-containing protein;aldehyde dehydrogenase (NAD(+)))
- alh-11 (Aldehyde dehydrogenase domain-containing protein)
- alh-12 (Aldehyde dehydrogenase domain-containing protein)
- alh-2 (Aldehyde dehydrogenase domain-containing protein)
- alh-4 (Aldehyde dehydrogenase)
- alh-5 (Aldehyde dehydrogenase)
- alh-9 (Putative aldehyde dehydrogenase family 7 member A1 homolog)
- C15B12.1 (Putative sarcosine oxidase)
- D2045.9 (Glycosyltransferase 25 family member)
- dld-1 (Dihydrolipoyl dehydrogenase, mitochondrial)
- dlst-1 (Dihydrolipoyllysine-residue succinyltransferase component of 2-oxoglutarate dehydrogenase complex, mitochondrial)
- dot-1.1 (Histone-lysine N-methyltransferase, H3 lysine-79 specific)
- dot-1.2 (Histone-lysine N-methyltransferase, H3 lysine-79 specific)
- dot-1.3 (Histone-lysine N-methyltransferase, H3 lysine-79 specific)
- dot-1.4 (Histone-lysine N-methyltransferase, H3 lysine-79 specific)
- ech-1.1 (Trifunctional enzyme subunit alpha, mitochondrial)
- ech-1.2 (Trifunctional enzyme subunit alpha, mitochondrial)
- ech-6 (putative enoyl-CoA hydratase, mitochondrial)
- ech-7 (putative enoyl-CoA hydratase, mitochondrial)
- ech-8 (Enoyl-CoA Hydratase)
- ech-9 (Enoyl-CoA Hydratase)
- F54C8.1 (putative 3-hydroxyacyl-CoA dehydrogenase F54C8.1)
- F54D5.7 (putative glutaryl-CoA dehydrogenase, mitochondrial)
- gbh-1 (putative gamma-butyrobetaine dioxygenase)
- gbh-2 (Trimethyllysine dioxygenase, mitochondrial)
- hacd-1 (3-hydroxyacyl-CoA dehydrogenase)
- kat-1 (Acetyl-CoA acetyltransferase homolog, mitochondrial)
- let-268 (Procollagen-lysine,2-oxoglutarate 5-dioxygenase)
- lin-59 (putative histone-lysine N-methyltransferase lin-59)
- mes-2 (Histone-lysine N-methyltransferase mes-2)
- met-2 (Histone-lysine N-methyltransferase met-2)
- ogdh-2 (Transketolase-like pyrimidine-binding domain-containing protein;putative 2-oxoadipate dehydrogenase complex component E1 homolog)
- set-1 (Histone-lysine N-methyltransferase set-1;SET domain-containing protein)
- set-16 (PHD-type domain-containing protein)
- set-2 (Histone-lysine N-methyltransferase set-2)
- set-23 (putative histone-lysine N-methyltransferase set-23)
- set-4 (Histone-lysine N-methyltransferase Suv4-20)
- T02G5.7 (Acetyl-CoA C-acetyltransferase)
